Organism: Candida albicans SC5314
Source: Gene Ontology annotations
Aspect: biological process
Evidence codes: IBA biological aspect of ancestor; IGI genetic interaction; IMP mutant phenotype; NAS non-traceable author statement

Genes annotated directly (5):
- HMG1 (hydroxymethylglutaryl-CoA reductase (NADPH)): acts upstream of or within, NAS PMID:14653518
- NSG2: acts upstream of or within, IMP PMID:29515531 | involved in, IBA
- CYB5 (Cyb5p): involved in, IBA
- MVD (diphosphomevalonate decarboxylase): acts upstream of or within, IGI with SGD:S000005326 PMID:12073030
- FLO8 (Flo8p): acts upstream of or within, IMP PMID:37098889

Further genes annotated to more specific terms (24):
ERG25, ADR1, ERG24, DAP1, ERG12, ERG251, ERG20, ERG1, ERG2, HOS1, ERG3, ERG7, ERG9, ERG26, ERG8, ERG13, CAALFM_CR09110CA, ERG4, ERG10, MCR1, ERG6, ERG5, ERG11, ERG27

GO term: sterol biosynthetic process
The chemical reactions and pathways resulting in the formation of sterols, steroids with one or more hydroxyl groups and a hydrocarbon side-chain in the molecule.
Identifier: GO:0016126
Synonyms: sterol anabolism; sterol biosynthesis; sterol formation; sterol synthesis
Parent terms: is a steroid biosynthetic process; is a sterol metabolic process
Child terms with annotated genes: ergosterol biosynthetic process (26)
